# Erythema Chronicum Migrans

Organism: Homo sapiens
Source: Enrichr library DisGeNET
Set type: genes associated with a disease
Resource: https://www.disgenet.org

Genes (20):
CCL3, CCL4, CXCL1, CXCL10, CXCL11, CXCL9, GSTK1, HPGDS, IFNG, IL10, LRIT1, MMP10, MMP9, PAM, PRH1, PRH2, SHCBP1, SLCO6A1, TLR1, TNF
